axon target recognition
Homo sapiens, Gene Ontology annotations

The process in which an axon recognizes and binds to a set of cells with which it may form stable connections.

Identifier: GO:0007412
Parent terms: is a cell communication; part of axonogenesis
Aspect: biological process
Evidence codes: IEA electronic annotation; ISS sequence or structural similarity

Genes annotated directly (2):
- FOXB1 (forkhead box B1): involved in, ISS; IEA
- STXBP1 (syntaxin binding protein 1): involved in, ISS
